BTBD2
Homo sapiens, Harmonizome dataset Pathway Commons Protein-Protein Interactions

BTB (POZ) domain containing 2. The C-terminus of the protein encoded by this gene binds topoisomerase I. The N-terminus contains a proline-rich region and a BTB/POZ domain (broad-complex, Tramtrack and bric a brac/Pox virus and Zinc finger), both of which are typically involved in protein-protein interactions. Subcellularly, the protein localizes to cytoplasmic bodies. [provided by RefSeq, Jul 2008] (NCBI Entrez Gene Database, 55643)

Link: http://www.ncbi.nlm.nih.gov/gene/55643
Set type: interacting protein
Association: protein-protein associations from low-throughput or high-throughput protein-protein interaction data
Measurement: association by data aggregation

Genes (95):
- CKS1B (CDC28 protein kinase regulatory subunit 1B)
- FBXW9 (F-box and WD repeat domain containing 9)
- TOR1AIP2 (torsin 1A interacting protein 2)
- ERG28 (ergosterol biosynthesis 28 homolog)
- BTBD1 (BTB domain containing 1)
- CUL1 (cullin 1)
- BIRC2 (baculoviral IAP repeat containing 2)
- UBR2 (ubiquitin protein ligase E3 component n-recognin 2)
- TGFBR1 (transforming growth factor beta receptor 1)
- CRMP1 (collapsin response mediator protein 1)
- UBC (ubiquitin C)
- KLHL9 (kelch like family member 9)
- SMAD2 (SMAD family member 2)
- CUL4B (cullin 4B)
- COP1 (COP1 E3 ubiquitin ligase)
- UCHL3 (ubiquitin C-terminal hydrolase L3)
- KLHL42 (kelch like family member 42)
- PJA2 (praja ring finger ubiquitin ligase 2)
- COPS4 (COP9 signalosome subunit 4)
- DDA1 (DET1 and DDB1 associated 1)
- TP53 (tumor protein p53)
- FBXO7 (F-box protein 7)
- KLHL8 (kelch like family member 8)
- DTL (denticleless E3 ubiquitin protein ligase adapter)
- TOP1 (DNA topoisomerase I)
- NEDD8 (NEDD8 ubiquitin like modifier)
- FEM1B (fem-1 homolog B)
- LRR1 (leucine rich repeat protein 1)
- BTBD9 (BTB domain containing 9)
- EEF1A1 (eukaryotic translation elongation factor 1 alpha 1)
- HUWE1 (HECT, UBA and WWE domain containing E3 ubiquitin protein ligase 1)
- AMFR (autocrine motility factor receptor)
- DCAF11 (DDB1 and CUL4 associated factor 11)
- COPS7A (COP9 signalosome subunit 7A)
- COPS2 (COP9 signalosome subunit 2)
- PTN (pleiotrophin)
- KCTD3 (potassium channel tetramerization domain containing 3)
- KLHL13 (kelch like family member 13)
- ERCC8 (ERCC excision repair 8, CSA ubiquitin ligase complex subunit)
- FBXO44 (F-box protein 44)
- KPNA2 (karyopherin subunit alpha 2)
- UNC119 (unc-119 lipid binding chaperone)
- TRIM5 (tripartite motif containing 5)
- ZYG11B (zyg-11 family member B, cell cycle regulator)
- DCAF4 (DDB1 and CUL4 associated factor 4)
- KLHL24 (kelch like family member 24)
- CUL3 (cullin 3)
- RBM48 (RNA binding motif protein 48)
- TLE1 (TLE family member 1, transcriptional corepressor)
- CUL4A (cullin 4A)
- FBXO11 (F-box protein 11)
- DDB2 (damage specific DNA binding protein 2)
- UBR5 (ubiquitin protein ligase E3 component n-recognin 5)
- SKP2 (S-phase kinase associated protein 2)
- FBXO17 (F-box protein 17)
- KBTBD7 (kelch repeat and BTB domain containing 7)
- KLHL22 (kelch like family member 22)
- GDF9 (growth differentiation factor 9)
- GPS1 (G protein pathway suppressor 1)
- CRBN (cereblon)
- COPS9 (COP9 signalosome subunit 9)
- SHKBP1 (SH3KBP1 binding protein 1)
- UBR1 (ubiquitin protein ligase E3 component n-recognin 1)
- UBXN1 (UBX domain protein 1)
- CLPB (ClpB family mitochondrial disaggregase)
- KLHL18 (kelch like family member 18)
- SMAD1 (SMAD family member 1)
- DDB1 (damage specific DNA binding protein 1)
- COPS6 (COP9 signalosome subunit 6)
- RLIM (ring finger protein, LIM domain interacting)
- UBE3A (ubiquitin protein ligase E3A)
- DCAF1 (DDB1 and CUL4 associated factor 1)
- FBXO22 (F-box protein 22)
- COPS7B (COP9 signalosome subunit 7B)
- GBP2 (guanylate binding protein 2)
- DPPA4 (developmental pluripotency associated 4)
- KLHL20 (kelch like family member 20)
- COPS5 (COP9 signalosome subunit 5)
- COPS8 (COP9 signalosome subunit 8)
- CCDC90B (coiled-coil domain containing 90B)
- ZNF512B (zinc finger protein 512B)
- CUL5 (cullin 5)
- UBR4 (ubiquitin protein ligase E3 component n-recognin 4)
- KLHL12 (kelch like family member 12)
- SETDB1 (SET domain bifurcated histone lysine methyltransferase 1)
- KLHL15 (kelch like family member 15)
- IGSF21 (immunoglobin superfamily member 21)
- GAPDH (glyceraldehyde-3-phosphate dehydrogenase)
- BRD7 (bromodomain containing 7)
- CUL2 (cullin 2)
- ELOC (elongin C)
- COPS3 (COP9 signalosome subunit 3)
- LRRC14 (leucine rich repeat containing 14)
- CDK2 (cyclin dependent kinase 2)
- UBE4B (ubiquitination factor E4B)
